Organism: Mus musculus
Source: Alliance of Genome Resources curated wild-type expression (part 5 of 17)
Aspect: anatomical structure
Further genes annotated only to more specific terms: 3832

Genes expressed here, continued:
- Itgam: (TS21, RNA in situ) PMID:24952961; (TS21, immunohistochemistry) PMID:35609421; 9 more
- Mapk9: (TS19, RNA in situ) PMID:24952961; (TS28, northern) PMID:10230788; 7 more
- Nos1ap: (TS19, RNA in situ) PMID:24952961; (TS28, RNA in situ) PMID:24952961; 4 more
- Gli1: (TS20, knock-in reporter) PMID:25446516; (TS25, RNA in situ) PMID:11748155; 8 more
- Septin10: (TS28, RT-PCR) PMID:22575789
- Il1a: (TS28, RT-PCR) PMID:8138038; (TS28, knock-in reporter) PMID:24194600; 3 more
- Mid1: (TS28, RT-PCR) PMID:9342357; (TS28, western) PMID:20181585
- Rigi: (TS27, RT-PCR) PMID:32277054; (TS17, RT-PCR) PMID:32277054; 2 more
- Morf4l1: (TS24, western) PMID:15798182; (TS22, RT-PCR) PMID:22072714; 3 more
- Capzb: (TS28, western) PMID:19806181
- Slc37a1: (TS23, RT-PCR) PMID:12466855; (TS27, RT-PCR) PMID:12466855
- Rsph9: (TS28, knock-in reporter) PMID:24194600
- Efhb: (TS28, RT-PCR) PMID:15112104
- Pou2f2: (TS24, RNA in situ) PMID:24952961; (TS28, RNA in situ) PMID:24952961; 4 more
- Ctsl: (TS22, RNA in situ) PMID:15582152; (TS24, RNA in situ) PMID:15582152; 1 more
- D11Pas42: (TS28, RT-PCR) PMID:12383505
- Cdkl3: (TS26, RT-PCR) PMID:20347982; (TS24, RT-PCR) PMID:20347982; 4 more
- Glp1r: (TS28, RNA in situ) PMID:24952961; (TS19, RNA in situ) PMID:24952961; 5 more
- Gldn: (TS28, RT-PCR) PMID:12642876
- Foxd2: (TS22, RNA in situ) PMID:21122108; (TS21, RNA in situ) PMID:21122108
- Ssu2: (TS28, RT-PCR) PMID:27680507; (TS27, RT-PCR) PMID:27680507
- Ube2ql1: (TS28, RT-PCR) PMID:31202927
- Kcnc1: (TS28, RNA in situ) PMID:24952961; (TS26, RNA in situ) PMID:24952961; 11 more
- Mxi1: (TS28, RNA in situ) PMID:24952961; (TS24, RNA in situ) PMID:24952961; 5 more
- Il13ra1: (TS26, RNA in situ) PMID:24952961; (TS28, RNA in situ) PMID:24952961; 1 more
- Jph3: (TS28, western) PMID:14559359; (TS28, northern) PMID:14559359; 1 more
- Hapln4: (TS28, northern) PMID:14550776; (TS28, western) PMID:14550776
- Gabpb1: (TS22, RNA in situ) PMID:15582152; (TS19, RNA in situ) PMID:24952961; 6 more
- Mir29b-2: (TS20, northern) PMID:15845075; (TS24, northern) PMID:15845075; 5 more
- Cyfip1 (cytoplasmic FMR1 interacting protein 1): (TS27, RT-PCR) PMID:30687000; (TS26, western) PMID:30687000; 5 more
- Ppm1g (protein phosphatase 1G (formerly 2C), magnesium-dependent, gamma isoform): (TS17, knock-in reporter) PMID:23723158; (TS20, knock-in reporter) PMID:23723158; 3 more
- Fam120a: (TS28, western) PMID:18413649; (TS20, western) PMID:18413649
- Grin3a: (TS28, knock-in reporter) PMID:24194600; (TS26, RNA in situ) PMID:24952961; 4 more
- Ppp1r8: (TS28, RT-PCR) PMID:25519132
- Lmo4: (TS28, northern) PMID:9840944; (TS28, northern) PMID:9736723; 11 more
- Gdap1: (TS28, RT-PCR) PMID:10217254; (TS27, RT-PCR) PMID:10217254; 5 more
- Zfp62: (TS25, northern) PMID:8808410; (TS21, northern) PMID:8808410; 2 more
- Akap10: (TS28, knock-in reporter) PMID:24194600; (TS28, northern) PMID:9326583
- Foxp2 (forkhead box P2): (TS28, RNA in situ) PMID:24952961; (TS28, northern) PMID:11358962; 4 more
- Nxn: (TS28, northern) PMID:9119370; (TS17, RNA in situ) PMID:9119370; 1 more
- Pram1: (TS28, knock-in reporter) PMID:24194600
- Mapk11: (TS23, RNA in situ) PMID:21267068; (TS28, knock-in reporter) PMID:24194600
- Zfp296: (TS28, RT-PCR) PMID:11063263
- Nkx2-9: (TS27, RT-PCR) PMID:17079460; (TS20, RNA in situ) PMID:9545546; 6 more
- Pim3: (TS28, northern) PMID:15199164
- Creb3 (cAMP responsive element binding protein 3): (TS19, RNA in situ) PMID:24952961; (TS21, RNA in situ) PMID:24952961; 3 more
- Stk40: (TS26, RT-PCR) PMID:15893606; (TS26, western) PMID:27899448; 5 more
- Ly6h: (TS28, northern) PMID:10501842; (TS26, RNA in situ) PMID:24952961; 4 more
- Serpina3k: (TS28, RNA in situ) PMID:24952961; (TS26, RNA in situ) PMID:24952961; 1 more
- Tango2: (TS22, RT-PCR) PMID:14614146; (TS28, RT-PCR) PMID:14614146; 2 more
- B4galt6: (TS24, RT-PCR) PMID:17883393; (TS27, RT-PCR) PMID:17883393; 5 more
- Zscan5b: (TS28, RT-PCR) PMID:31155506
- Ak2: (TS28, RT-PCR); (TS28, RT-PCR) PMID:24587121; 1 more
- Eef2: (TS21, northern) PMID:12213630; (TS28, western) PMID:39037895; 3 more
- Evi2a: (TS20, RT-PCR) PMID:16138909; (TS17, RT-PCR) PMID:16138909; 1 more
- Aco2: (TS25, western) PMID:27215380; (TS27, western) PMID:27215380; 1 more
- Cybb: (TS28, RT-PCR); (TS28, knock-in reporter) PMID:24194600
- Hes3: (TS19, RNA in situ) PMID:24952961; (TS17, RNA in situ) PMID:24146773; 2 more
- Myot: (TS18, RNA in situ) PMID:11335118
- Wsb2: (TS28, knock-in reporter) PMID:24194600; (TS23, RNA in situ) PMID:21267068
- Rab4a: (TS28, knock-in reporter) PMID:24194600
- Fbxl13: (TS28, knock-in reporter) PMID:24194600
- H2-Ab1: (TS28, RT-PCR) PMID:31202927
- Mypop (Myb-related transcription factor, partner of profilin): (TS28, RT-PCR) PMID:15615774
- Hoxc6: (TS19, RNA in situ) PMID:24952961; (TS24, RNA in situ) PMID:24952961; 3 more
- Nadsyn1: (TS28, knock-in reporter) PMID:24194600
- Frs2: (TS28, western) PMID:19187780; (TS22, RNA in situ) PMID:15094036; 4 more
- Atxn1: (TS28, RNA in situ) PMID:8789437; (TS28, RNA in situ) PMID:24952961; 3 more
- Med13: (TS22, RT-PCR) PMID:41663567; (TS26, RT-PCR) PMID:41663567; 4 more
- Fam246a: (TS28, RT-PCR) PMID:32668405
- Myl2: (TS26, western) PMID:20956536
- Ebf2 (early B cell factor 2): (TS24, RNA in situ) PMID:24952961; (TS28, RNA in situ) PMID:24952961; 4 more
- Clp1: (TS26, western) PMID:32081435
- Slc6a13: (TS24, RNA in situ) PMID:24952961; (TS28, RT-PCR) PMID:18985723; 4 more
- Id2: (TS23, RT-PCR) PMID:9418957; (TS26, RNA in situ) PMID:24952961; 10 more
- Nucleolin: (TS21, RT-PCR) PMID:16033648; (TS27, RT-PCR) PMID:16033648; 2 more
- Dmrt2 (doublesex and mab-3 related transcription factor 2): (TS27, RT-PCR) PMID:33707608; (TS22, RT-PCR) PMID:12609607; 1 more
- Rbm43: (TS27, RT-PCR) PMID:16033648; (TS21, RT-PCR) PMID:16033648
- Slitrk1: (TS26, RNA in situ) PMID:19924824; (TS28, northern) PMID:14550773
- Rxra: (TS21, RNA in situ) PMID:24952961; (TS19, RNA in situ) PMID:24952961; 3 more
- Srf: (TS28, northern) PMID:9218459; (TS28, RNA in situ) PMID:24952961; 4 more
- Elf2: (TS21, RNA in situ) PMID:24952961; (TS26, RNA in situ) PMID:24952961; 3 more
- Pitx1: (TS22, RNA in situ) PMID:21122108; (TS19, RNA in situ) PMID:24952961; 4 more
- Skint4: (TS28, RT-PCR) PMID:18408721
- Hes6: (TS24, western) PMID:18160400; (TS27, RNA in situ) PMID:19968968; 4 more
- Alyref2: (TS22, RNA in situ) PMID:21122108; (TS27, RT-PCR) PMID:16033648; 1 more
- Dsc2: (TS28, RT-PCR); (TS26, RNA in situ) PMID:24952961; 1 more
- Tlr6: (TS23, RT-PCR) PMID:22666391; (TS28, RT-PCR) PMID:22666391; 6 more
- Ssh1: (TS28, northern) PMID:14531860
- Gpx3: (TS28, RNA in situ) PMID:24952961; (TS28, knock-in reporter) PMID:24194600; 4 more
- 4732463B04Rik: (TS28, RT-PCR) PMID:29716997
- Hr: (TS26, RT-PCR) PMID:34248495; (TS20, RNA in situ) PMID:10536052; 8 more
- Npm3: (TS28, northern) PMID:9177783
- Ccnyl1: (TS28, western) PMID:27203244; (TS28, RT-PCR) PMID:27203244
- Msh5: (TS28, RT-PCR) PMID:10556423
- Dock3: (TS20, RNA in situ) PMID:14569117; (TS26, western) PMID:23641686
- Cdx2: (TS28, RT-PCR)
- Vasp: (TS24, western) PMID:10069337; (TS21, western) PMID:10069337; 11 more
- Runx1t1: (TS28, RNA in situ) PMID:24952961; (TS28, knock-in reporter) PMID:24194600; 7 more
- Ipp: (TS28, knock-in reporter) PMID:24194600
- Lrrfip1: (TS28, knock-in reporter) PMID:24194600
- Arfgef2: (TS27, RT-PCR) PMID:30674481
- Hoxa1: (TS28, northern) PMID:2891503; (TS21, RNA in situ) PMID:24952961; 4 more
- Ranbp1: (TS22, RT-PCR) PMID:14614146; (TS20, RT-PCR) PMID:14614146; 3 more
- Nrn1l: (TS23, RT-PCR) PMID:18265009; (TS28, knock-in reporter) PMID:24194600; 4 more
- Mycbp2 (MYC binding protein 2, E3 ubiquitin protein ligase): (TS26, RNA in situ) PMID:24952961; (TS19, RNA in situ) PMID:24952961; 6 more
- Thra: (TS28, knock-in reporter) PMID:24194600; (TS24, RNA in situ) PMID:24952961; 6 more
- AY339874 (cDNA sequence AY339874): (TS28, northern) PMID:15526289; (TS28, RT-PCR) PMID:15526289
- Lpp: (TS28, knock-in reporter) PMID:24194600
- Retreg2: (TS23, RNA in situ) PMID:21267068; (TS22, RNA in situ) PMID:19838196; 1 more
- Csk: (TS28, northern) PMID:8197166; (TS27, RT-PCR) PMID:21915273; 5 more
- Drc8: (TS28, knock-in reporter) PMID:24194600
- C1qb: (TS28, RNA in situ) PMID:24952961; (TS28, knock-in reporter) PMID:24194600; 4 more
- Insm2: (TS28, western) PMID:21343251; (TS27, northern) PMID:21343251; 2 more
- Rap1gap: (TS23, RNA in situ) PMID:21267068
- Sipa1: (TS28, northern) PMID:7799964
- Kmt5c: (TS28, northern) PMID:18676810
- Gm20634: (TS28, RT-PCR) PMID:29716997
- Fam228a: (TS28, RT-PCR) PMID:8842733; (TS26, RT-PCR) PMID:8842733
- Ca5b: (TS28, RT-PCR) PMID:23233153
- Chrm2: (TS24, RNA in situ) PMID:24952961; (TS21, RNA in situ) PMID:24952961; 3 more
- Tle6: (TS24, RNA in situ) PMID:24952961; (TS28, RNA in situ) PMID:24952961; 3 more
- Lgi3: (TS21, RNA in situ) PMID:24952961; (TS24, RNA in situ) PMID:24952961; 4 more
- Pax3: (TS21, RNA in situ) PMID:24952961; (TS26, RNA in situ) PMID:24952961; 8 more
- Hsf2: (TS28, RT-PCR) PMID:21690297; (TS23, RNA in situ) PMID:9122205; 4 more
- Parp11: (TS28, knock-in reporter) PMID:24194600
- C1ql1 (complement component 1, q subcomponent-like 1): (TS28, RT-PCR) PMID:20525073; (TS27, RT-PCR) PMID:20525073; 4 more
- Zcchc18: (TS27, RT-PCR) PMID:16033648; (TS21, RT-PCR) PMID:16033648; 3 more
- Epb41: (TS28, knock-in reporter) PMID:24194600
- Tal1: (TS28, RT-PCR) PMID:14507780; (TS26, RNA in situ) PMID:24952961; 4 more
- Pla2g2d (phospholipase A2, group IID): (TS28, knock-in reporter) PMID:24194600
- P4ha3: (TS22, RNA in situ) PMID:41999892; (TS28, RT-PCR) PMID:41999892; 1 more
- Brca1 (breast cancer 1, early onset): (TS28, RT-PCR)
- Kcnj15: (TS17, RNA in situ) PMID:12466854; (TS27, RT-PCR) PMID:12466855; 1 more
- Rnf186 (ring finger protein 186): (TS28, knock-in reporter) PMID:24194600
- Trip13: (TS28, RT-PCR) PMID:17696610; (TS28, knock-in reporter) PMID:24194600
- Mme: (TS28, RT-PCR); (TS21, RT-PCR) PMID:34248495
- Rint1: (TS28, knock-in reporter) PMID:24194600
- Mtmr1: (TS28, knock-in reporter); (TS28, RT-PCR); 2 more
- Dmxl2: (TS23, RNA in situ) PMID:21267068
- Akt1: (TS19, RNA in situ) PMID:24952961; (TS26, western) PMID:20665729; 17 more
- Lgals9: (TS25, northern) PMID:9153289; (TS28, RT-PCR) PMID:9038233; 4 more
- Exoc8: (TS28, knock-in reporter) PMID:24194600
- Marchf3: (TS28, knock-in reporter) PMID:24194600
- Gprin1: (TS25, western) PMID:10480904; (TS28, northern) PMID:10480904; 2 more
- Ano3: (TS20, RNA in situ) PMID:19059364; (TS26, RT-PCR) PMID:25681390; 8 more
- Pabpc6: (TS21, RT-PCR) PMID:16033648
- Stx11: (TS26, RT-PCR) PMID:19169743; (TS28, RT-PCR) PMID:19169743; 1 more
- Abca3: (TS28, RT-PCR) PMID:16982851; (TS23, RNA in situ) PMID:21267068; 3 more
- Npy2r: (TS26, RNA in situ) PMID:24952961; (TS28, RNA in situ) PMID:24952961; 7 more
- Sox6: (TS19, RNA in situ) PMID:24952961; (TS20, RNA in situ) PMID:9755172; 10 more
- Foxn4: (TS28, RNA in situ) PMID:24952961; (TS19, RNA in situ) PMID:24952961; 3 more
- Ptch2: (TS20, knock-in reporter) PMID:25448692; (TS28, RT-PCR); 3 more
- Nek2: (TS27, RT-PCR) PMID:15893606; (TS23, RT-PCR) PMID:15893606; 3 more
- Ezh1: (TS28, RNase protection) PMID:9214638; (TS25, RNase protection) PMID:9214638; 3 more
- Cldn5: (TS20, immunohistochemistry) PMID:11331305; (TS26, immunohistochemistry) PMID:11331305; 13 more
- Sly: (TS28, RT-PCR) PMID:20543856
- Yju2: (TS28, knock-in reporter) PMID:24194600
- H2-T22: (TS22, RT-PCR) PMID:18416856
- Dmbx1: (TS24, RNA in situ) PMID:24952961; (TS28, northern) PMID:12111214; 6 more
- Gpr37: (TS24, RNA in situ) PMID:24952961; (TS19, RNA in situ) PMID:24952961; 7 more
- Poc5: (TS23, RNA in situ) PMID:21267068
- Tox4 (TOX high mobility group box family member 4): (TS28, RNA in situ) PMID:24952961; (TS24, RNA in situ) PMID:24952961; 4 more
- Crtc1: (TS28, RT-PCR) PMID:24982181
- Armcx3: (TS28, western) PMID:22569362; (TS24, western) PMID:22569362
- Taf9: (TS21, RNA in situ) PMID:24952961; (TS28, RNA in situ) PMID:24952961; 3 more
- Arhgef1: (TS24, RNA in situ) PMID:15582152; (TS22, RNA in situ) PMID:15582152; 4 more
- Hoxb6: (TS24, RNA in situ) PMID:24952961; (TS19, RNA in situ) PMID:24952961; 3 more
- Zfp972: (TS23, RNA in situ) PMID:21267068
- Cdipt: (TS26, RT-PCR) PMID:18675571
- Pkhd1: (TS21, RT-PCR) PMID:34093381
- Celf4 (CUGBP, Elav-like family member 4): (TS28, northern) PMID:12438720; (TS28, western) PMID:11158314; 6 more
- Wnt1: (TS17, RNA in situ) PMID:16651541; (TS17, RNA in situ) PMID:11029008; 9 more
- Sp3: (TS28, RNA in situ) PMID:24952961; (TS21, RNA in situ) PMID:24952961; 4 more
- Sumo2: (TS27, RT-PCR) PMID:24891386; (TS28, western) PMID:24891386; 1 more
- Btbd1: (TS28, knock-in reporter) PMID:24194600
- Pwp2: (TS28, RT-PCR) PMID:12466854; (TS17, RNA in situ) PMID:12466854
- Snrnp200: (TS27, RT-PCR) PMID:16033648; (TS21, RT-PCR) PMID:16033648; 1 more
- Tspan3: (TS28, northern) PMID:12051830
- Fkbp1b: (TS28, knock-in reporter) PMID:24194600
- Trhr2: (TS28, RT-PCR) PMID:17849455
- Fmnl2: (TS27, RT-PCR) PMID:26272686; (TS23, RT-PCR) PMID:26272686; 1 more
- Usp48: (TS26, immunohistochemistry) PMID:25575566
- Tmem86b: (TS28, knock-in reporter) PMID:24194600
- Aph1c: (TS26, RNA in situ) PMID:24952961; (TS19, RNA in situ) PMID:24952961; 4 more
- Prpsap2: (TS23, RNA in situ) PMID:21267068
- Cnnm2: (TS28, western) PMID:28033128; (TS26, western) PMID:33859252; 1 more
- Alms1 (ALMS1, centrosome and basal body associated): (TS28, knock-in reporter) PMID:24194600; (TS28, RT-PCR) PMID:16000322
- Ptcd3: (TS28, knock-in reporter) PMID:24194600
- Hmces: (TS28, RT-PCR) PMID:29020633
- Trappc2b: (TS28, knock-in reporter) PMID:24194600
- Bhlhe23: (TS19, RNA in situ) PMID:24952961; (TS26, RNA in situ) PMID:24952961; 3 more
- Pcdha8: (TS21, RT-PCR) PMID:24698270
- Nmbr: (TS26, RNA in situ) PMID:24952961; (TS28, RNA in situ) PMID:24952961; 2 more
- Kcne1: (TS17, RNA in situ) PMID:12466854; (TS28, northern) PMID:7943198
- Pom121 (nuclear pore membrane protein 121): (TS28, knock-in reporter) PMID:24194600
- Supt4b: (TS28, RT-PCR) PMID:9776760
- Spint1: (TS28, RT-PCR) PMID:20152175
- Fbxo38: (TS28, northern) PMID:14729953
- Rpl5: (TS21, RT-PCR) PMID:16033648; (TS28, northern) PMID:12051830; 1 more
- Vps37d: (TS28, knock-in reporter) PMID:24194600
- Cd79b: (TS28, RT-PCR)
- Ppp3cb: (TS28, western) PMID:22984995
- Rpl10a (ribosomal protein L10A): (TS28, northern) PMID:1378265; (TS28, northern) PMID:7609734; 7 more
- Rbm5: (TS27, RT-PCR) PMID:16033648; (TS21, RT-PCR) PMID:16033648
- Ksr1: (TS17, immunohistochemistry) PMID:12133899
- Tia1: (TS26, RNA in situ) PMID:8759725; (TS21, RT-PCR) PMID:16033648; 5 more
- Col8a1: (TS19, RNA in situ) PMID:24952961; (TS26, RNA in situ) PMID:24952961; 3 more
- Tafa5: (TS23, RNA in situ) PMID:21267068
- Fxr1: (TS27, RT-PCR) PMID:16033648; (TS28, northern) PMID:16000371; 7 more
- Cacna1h: (TS21, RNA in situ) PMID:24952961; (TS28, RT-PCR) PMID:11897840; 5 more
- Ska2: (TS28, knock-in reporter) PMID:24194600
- Mafg: (TS21, RT-PCR) PMID:11025215; (TS28, RNA in situ) PMID:24952961; 5 more
- Cxadr: (TS28, northern) PMID:10814828; (TS17, northern) PMID:10814828; 16 more
- Prkch (protein kinase C, eta): (TS28, western) PMID:8948582; (TS28, RT-PCR); 1 more
- Rhov: (TS23, RNA in situ) PMID:21267068
- Arl15: (TS27, western) PMID:37773757; (TS28, western) PMID:37773757; 1 more
- Smurf1: (TS28, knock-in reporter) PMID:24194600
- Cmas: (TS23, RNA in situ) PMID:21267068
- Rps8: (TS28, RT-PCR) PMID:32299058
- Ociad1: (TS28, RT-PCR) PMID:12889067
- Fastkd2: (TS28, knock-in reporter) PMID:24194600
- Pea15a: (TS24, western) PMID:7861130; (TS28, western) PMID:7861130; 9 more
- Rnf11: (TS28, RT-PCR) PMID:21574244; (TS28, northern) PMID:10673045
- Sptan1: (TS28, western) PMID:33107105; (TS27, northern) PMID:1467942; 3 more
- Oaz1: (TS28, RT-PCR)
- Id3 (inhibitor of DNA binding 3): (TS27, RT-PCR) PMID:9418957; (TS26, RNA in situ) PMID:24952961; 10 more
- Baiap3: (TS28, RNA in situ) PMID:24952961; (TS26, RNA in situ) PMID:24952961; 3 more
- Gimap8: (TS28, knock-in reporter) PMID:24194600
- Aven: (TS28, RT-PCR) PMID:12971998
- Tdrd12: (TS27, RT-PCR) PMID:16033648; (TS28, northern) PMID:12787504; 1 more
- Eif4h: (TS28, knock-in reporter) PMID:24194600; (TS28, RT-PCR) PMID:11003705
- Bicdl1: (TS28, western) PMID:20360680; (TS28, knock-in reporter) PMID:24194600; 1 more
- Cenpu: (TS27, RNA in situ) PMID:23724000; (TS23, RNA in situ) PMID:23724000; 5 more
- Zfp469: (TS28, RT-PCR) PMID:29716997
- Srd5a3 (steroid 5 alpha-reductase 3): (TS28, knock-in reporter) PMID:24194600
- Igfbpl1: (TS23, RNA in situ) PMID:15939374; (TS27, western) PMID:17175204; 5 more
- Gadl1: (TS28, RT-PCR) PMID:26327310; (TS26, western) PMID:26327310; 3 more
- Mgll (monoglyceride lipase): (TS28, RT-PCR) PMID:20837524
- Slc25a35: (TS28, knock-in reporter) PMID:24194600
- Pstpip1: (TS28, northern) PMID:9265651; (TS28, northern) PMID:10460589
- Mapre1: (TS28, RT-PCR)
- Fbxo45: (TS26, western) PMID:22798074; (TS26, RT-PCR) PMID:22798074; 2 more
- Set: (TS28, northern) PMID:1630450; (TS21, RNA in situ) PMID:11931383
- Sptlc2: (TS22, RT-PCR) PMID:25602705
- Pitx3: (TS28, RNA in situ) PMID:24952961; (TS21, RNA in situ) PMID:24952961; 10 more
- Sncb: (TS28, knock-in reporter) PMID:24194600
- Mafa: (TS28, RT-PCR) PMID:14680841; (TS20, RNA in situ) PMID:14680841
- Snapc3: (TS23, RNA in situ) PMID:21267068
- Col3a1: (TS21, RNA in situ) PMID:24952961; (TS24, RNA in situ) PMID:24952961; 6 more
- Ptp4a3: (TS28, western) PMID:23555575
- Nfu1: (TS28, northern) PMID:12915448
- Camsap1: (TS26, western) PMID:32320668; (TS26, RNA in situ) PMID:36283405; 3 more
- Phka2: (TS28, knock-in reporter) PMID:24194600
- Rilpl2: (TS28, knock-in reporter) PMID:24194600
- Kcnj12: (TS26, RNA in situ) PMID:24952961; (TS28, RNA in situ) PMID:24952961; 2 more
- Rad50: (TS28, northern) PMID:8910585; (TS27, northern) PMID:8910585; 1 more
- Srek1: (TS27, RT-PCR) PMID:16033648; (TS21, RT-PCR) PMID:16033648
- Scn10a (sodium channel, voltage-gated, type X, alpha): (TS28, RNA in situ) PMID:24952961; (TS24, RNA in situ) PMID:24952961; 1 more
- Nyap1: (TS23, RNA in situ) PMID:21267068
- 1110006E14Rik: (TS23, RT-PCR) PMID:23832304; (TS28, RT-PCR) PMID:23832304; 1 more
- Nsdhl: (TS22, immunohistochemistry) PMID:19631568; (TS28, northern) PMID:10369263; 2 more
- Crb1: (TS28, RT-PCR) PMID:14684155
- Wdr1: (TS28, knock-in reporter) PMID:24194600
- Notch2: (TS20, RT-PCR) PMID:14702043; (TS24, RNA in situ) PMID:24952961; 7 more
- Igk-J: (TS28, northern) PMID:9032278
- Chrna7: (TS28, RNA in situ) PMID:24952961; (TS24, RNA in situ) PMID:24952961; 8 more
- Cdk6: (TS28, RT-PCR) PMID:24982181
- Rhbdl2: (TS28, RT-PCR) PMID:31202927
- Ltb4r1: (TS27, immunohistochemistry) PMID:16940150
- Mrpl50: (TS28, RT-PCR) PMID:32987154
- Tmem130: (TS23, RNA in situ) PMID:21267068
- Robo1: (TS24, western) PMID:12123796; (TS24, RNA in situ) PMID:24952961; 20 more
- Nelfa: (TS28, northern) PMID:10409432
- Bmerb1: (TS23, RNA in situ) PMID:21267068
- Ago3: (TS21, RT-PCR) PMID:16033648; (TS27, RT-PCR) PMID:16033648
- Exosc2: (TS28, RT-PCR) PMID:37940010
- Ctsd: (TS24, RNA in situ) PMID:15582152; (TS22, RNA in situ) PMID:15582152
- Disp2: (TS23, RNA in situ) PMID:21267068
- Ccndbp1: (TS28, northern) PMID:9186056; (TS28, RT-PCR)
- Eid2: (TS28, northern) PMID:14585496
- Il24: (TS28, knock-in reporter) PMID:24194600
- Mirlet7d: (TS19, RNA in situ) PMID:31653921; (TS28, RT-PCR) PMID:31354981
- Gm20544: (TS25, RT-PCR) PMID:36134711
- Ddx3x: (TS21, RT-PCR) PMID:12023983; (TS27, RT-PCR) PMID:12023983; 10 more
- Col18a1: (TS24, RNA in situ) PMID:24952961; (TS28, RNA in situ) PMID:24952961; 7 more
- Fgfr1: (TS28, RNase protection) PMID:1715572; (TS24, RNase protection) PMID:1715572; 16 more
- Polb: (TS23, RNA in situ) PMID:21267068
- Map3k1: (TS28, RT-PCR)
- Atp6v1b2: (TS28, RT-PCR) PMID:17971301; (TS23, RNA in situ) PMID:21267068
- Adnp: (TS24, western) PMID:12888219; (TS19, RNA in situ) PMID:24952961; 15 more
- Coxfa4: (TS23, RNA in situ) PMID:21267068
- Mcf2l: (TS21, northern) PMID:12799088; (TS25, northern) PMID:12799088; 1 more
- Lrp10: (TS28, northern) PMID:11123907
- Slc22a28: (TS28, RT-PCR) PMID:19417012
- Slc8a2: (TS28, western) PMID:12781968
- Ubqln4: (TS28, northern) PMID:11162551; (TS28, northern) PMID:20940304; 1 more
- Tmem45b (transmembrane protein 45b): (TS23, RNA in situ) PMID:21267068
- Dok5: (TS28, RT-PCR) PMID:19800350
- Ptprk: (TS28, RNA in situ) PMID:24952961; (TS24, RNA in situ) PMID:24952961; 4 more
- Iho1: (TS28, knock-in reporter) PMID:24194600
- Nectin3: (TS21, RNA in situ) PMID:24952961; (TS19, RNA in situ) PMID:24952961; 3 more
- Mir9-2hg: (TS28, RT-PCR) PMID:29716997; (TS24, RT-PCR) PMID:25209608
- Foxc1: (TS26, northern) PMID:8798505; (TS27, northern) PMID:8798505; 3 more
- Hand1: (TS28, northern) PMID:7671815
- Cilp2: (TS28, RT-PCR) PMID:21880736
- Ube2j1 (ubiquitin-conjugating enzyme E2J 1): (TS28, knock-in reporter) PMID:24194600
- Pcyt2: (TS21, RT-PCR) PMID:34702858; (TS21, RT-PCR) PMID:25218477; 9 more
- B3gnt7: (TS28, knock-in reporter) PMID:24194600
- Spdef: (TS24, RNA in situ) PMID:24952961; (TS21, RNA in situ) PMID:24952961; 2 more
- 2310043M15Rik: (TS28, RT-PCR) PMID:29716997
- Msx2 (msh homeobox 2): (TS17, RNA in situ); (TS17, RNA in situ) PMID:24146773; 3 more
- Stk38: (TS28, knock-in reporter) PMID:24194600
- Npc2 (NPC intracellular cholesterol transporter 2): (TS24, RNA in situ) PMID:15582152; (TS22, RNA in situ) PMID:15582152
- Robo2 (roundabout guidance receptor 2): (TS22, RNA in situ) PMID:15582152; (TS24, RNA in situ) PMID:24952961; 11 more
- Tet2: (TS17, RNA in situ) PMID:28504700
- Atp9a: (TS28, RT-PCR) PMID:11161784
- Pomc: (TS26, RNA in situ) PMID:24952961; (TS19, RNA in situ) PMID:24952961; 5 more
- 2010110K18Rik: (TS28, RT-PCR) PMID:34861058
- Mrpl18: (TS28, RT-PCR) PMID:32987154; (TS28, knock-in reporter) PMID:24194600
- Irf8: (TS28, knock-in reporter) PMID:24194600
- Ina: (TS27, RNA in situ) PMID:7720210
- Tle4: (TS17, RNA in situ) PMID:7490078; (TS19, RNA in situ) PMID:24952961; 4 more
- Stc1: (TS28, northern) PMID:9794484; (TS28, northern) PMID:11897801
- Tlnrd1: (TS28, northern) PMID:11247670
- Sac3d1: (TS28, northern) PMID:18838617
- Lamp1: (TS26, western) PMID:32553155
- Tiam2: (TS26, RNA in situ) PMID:24952961; (TS21, RNA in situ) PMID:24952961; 5 more
- Hrc: (TS28, RT-PCR) PMID:15777620
- Chd8: (TS22, western) PMID:27602517; (TS27, RNA in situ) PMID:30277262; 8 more
- Tsc22d4: (TS21, RNA in situ) PMID:24952961; (TS24, RNA in situ) PMID:24952961; 5 more
- Enkd1: (TS28, RT-PCR) PMID:15537664
- Slc9a6: (TS23, RNA in situ) PMID:21267068; (TS28, knock-in reporter); 1 more
- Rad1: (TS28, northern) PMID:9660799; (TS28, knock-in reporter) PMID:24194600
- Arpc5l: (TS28, knock-in reporter) PMID:24194600
- Glrb: (TS21, RNA in situ) PMID:24952961; (TS24, RNA in situ) PMID:24952961; 2 more
- Smyd5: (TS28, RT-PCR) PMID:20305823
- Cdyl: (TS28, western) PMID:28076783; (TS20, western) PMID:28076783; 4 more
- Mmp13: (TS26, RT-PCR) PMID:31291246; (TS23, RT-PCR) PMID:19121369; 1 more
- Bmper: (TS28, northern) PMID:14516682; (TS28, northern) PMID:12897139
- Gm17750 (predicted gene, 17750): (TS24, RT-PCR) PMID:25209608
- Rnf135: (TS17, RT-PCR) PMID:16138909; (TS22, RT-PCR) PMID:16138909; 1 more
- Timd4: (TS20, RT-PCR) PMID:24316337; (TS18, RT-PCR) PMID:24316337
- Serpinb2: (TS23, RT-PCR) PMID:8902998; (TS28, RT-PCR) PMID:8902998
- Ager: (TS28, RT-PCR)
- Atp1a1: (TS28, northern) PMID:7573462; (TS21, RNA in situ) PMID:24952961; 7 more
- Grik4: (TS28, RNA in situ) PMID:24952961
- Top1: (TS24, RNA in situ) PMID:24952961; (TS19, RNA in situ) PMID:24952961; 3 more
- Rundc3a: (TS23, RNA in situ) PMID:21267068; (TS28, knock-in reporter) PMID:24194600
- Farp2: (TS25, northern) PMID:12799088; (TS21, northern) PMID:12799088; 1 more
- Mapk3: (TS28, RT-PCR); (TS22, western) PMID:9149902; 8 more
- Osbpl3: (TS28, RT-PCR) PMID:12215260
- 4933427D14Rik: (TS28, knock-in reporter) PMID:24194600
- Cacng3: (TS28, knock-in reporter); (TS28, RT-PCR) PMID:15677329; 1 more
- Bak1 (BCL2-antagonist/killer 1): (TS26, RNase protection) PMID:11278671; (TS28, RNase protection) PMID:11278671; 6 more
- Mrps22: (TS28, RT-PCR) PMID:32376682; (TS28, RT-PCR) PMID:32987154
- Ppp1r18: (TS23, RNA in situ) PMID:21267068
- Hcn4: (TS21, RT-PCR) PMID:34429357; (TS23, RT-PCR) PMID:34429357; 4 more
- Atg9a: (TS28, western) PMID:31142229
- Parp8: (TS28, knock-in reporter) PMID:24194600
- Pdpk1: (TS28, western) PMID:10075713; (TS21, RNA in situ) PMID:12711546; 2 more
- Hoxb9: (TS19, RNA in situ) PMID:24952961
- Kirrel2: (TS28, RT-PCR) PMID:15927725; (TS20, RT-PCR) PMID:15927725
- Slc11a2: (TS28, RT-PCR) PMID:8661115
- Lsm6: (TS27, RT-PCR) PMID:16033648; (TS21, RT-PCR) PMID:16033648
- Mir370: (TS17, RNA in situ) PMID:23399934; (TS19, RNA in situ) PMID:23399934; 2 more
- Nmral1: (TS24, RNA in situ) PMID:24952961; (TS26, RNA in situ) PMID:24952961; 4 more
- Rheb: (TS24, RNA in situ) PMID:24952961; (TS28, RNA in situ) PMID:24952961; 3 more
- Frk: (TS28, RT-PCR)
- Polr3k (polymerase (RNA) III (DNA directed) polypeptide K): (TS23, RNA in situ) PMID:21267068
- Ltf: (TS28, RT-PCR) PMID:15222482
- Vma22: (TS28, northern) PMID:16378758
- Fzd8: (TS28, knock-in reporter); (TS28, RT-PCR); 4 more
- Col16a1: (TS28, RNA in situ) PMID:24952961; (TS24, RNA in situ) PMID:24952961; 2 more
- Rmp64: (TS23, RNA in situ) PMID:21267068
- Mir23b: (TS24, northern) PMID:15845075; (TS21, northern) PMID:15845075; 5 more
- Vim: (TS19, RT-PCR) PMID:19998061; (TS28, western) PMID:24142690; 6 more
- Rtn1: (TS23, RNA in situ) PMID:21267068; (TS22, RNA in situ) PMID:15582152; 2 more
- Dnaaf4: (TS28, knock-in reporter) PMID:24194600; (TS28, RT-PCR) PMID:31107948
- Fbxl9: (TS28, RT-PCR) PMID:15537664
- Chgb: (TS23, RNA in situ) PMID:21267068; (TS28, RT-PCR)
- Chpt1 (choline phosphotransferase 1): (TS28, knock-in reporter) PMID:24194600; (TS23, RT-PCR) PMID:34702858; 5 more
- Ube2e2: (TS28, knock-in reporter) PMID:24194600
- Spatc1l (spermatogenesis and centriole associated 1 like): (TS17, RNA in situ) PMID:12466854
- Pvalb (parvalbumin): (TS19, RNA in situ) PMID:24952961; (TS26, RNA in situ) PMID:24952961; 4 more
- Tgif1: (TS28, northern) PMID:8901052; (TS26, RNA in situ) PMID:24952961; 4 more
- Nefh: (TS19, RNA in situ) PMID:24952961; (TS28, western) PMID:21486449; 12 more
- Calb2: (TS26, RNA in situ) PMID:24952961; (TS19, RNA in situ) PMID:24952961; 6 more
- Plxdc2: (TS23, knock-in reporter) PMID:17280871
- Rbm14: (TS27, immunohistochemistry) PMID:19416963; (TS27, RT-PCR) PMID:16033648; 1 more
- Pygo2: (TS19, RNA in situ) PMID:24952961; (TS24, RNA in situ) PMID:24952961; 5 more
- Mgst3 (microsomal glutathione S-transferase 3): (TS23, RNA in situ) PMID:21267068; (TS19, RNA in situ) PMID:24952961; 4 more
- Stx2: (TS28, knock-in reporter) PMID:24194600
- Dtx1: (TS19, RNA in situ) PMID:24952961; (TS28, RNA in situ) PMID:24952961; 3 more
- Terf2: (TS28, immunohistochemistry) PMID:28437249; (TS27, immunohistochemistry) PMID:28437249; 4 more
- Pphln1: (TS28, RT-PCR) PMID:19621438; (TS28, knock-in reporter) PMID:19621438; 1 more
- Cpb1: (TS28, knock-in reporter) PMID:24194600
- S1pr5: (TS23, northern) PMID:12401212; (TS28, northern) PMID:11443127; 2 more
- Cdk12: (TS26, western) PMID:24999027; (TS22, western) PMID:24999027; 4 more
- Pcdh18: (TS26, RNA in situ) PMID:24952961; (TS22, northern) PMID:11716507; 7 more
- Lrch2: (TS23, RNA in situ) PMID:21267068
- Plrg1: (TS28, northern) PMID:19307306; (TS23, RNA in situ) PMID:21267068
- Col6a6 (collagen, type VI, alpha 6): (TS28, RT-PCR) PMID:18276594; (TS27, RT-PCR) PMID:18276594
- Med7: (TS26, RT-PCR) PMID:24357318
- Ess2: (TS26, RT-PCR) PMID:14614146; (TS28, RNA in situ) PMID:20921407; 7 more
- Scn4b: (TS26, RNA in situ) PMID:24952961; (TS28, RNA in situ) PMID:24952961
- Shh: (TS21, RNA in situ) PMID:24952961; (TS21, RNA in situ) PMID:8595881; 16 more
- Cox6a2: (TS28, RNA in situ) PMID:24952961; (TS28, RNase protection) PMID:7592858
- Ggta1: (TS18, RT-PCR) PMID:25681390
- Cd276: (TS28, RT-PCR) PMID:12906861
- Srebf2: (TS28, RNA in situ) PMID:24952961; (TS24, RNA in situ) PMID:24952961; 3 more
- Cstb: (TS17, RNA in situ) PMID:12466854; (TS28, RT-PCR) PMID:12466854
- Thoc6: (TS22, western) PMID:38331934; (TS27, western) PMID:38331934; 2 more
- Adora1: (TS28, RT-PCR); (TS28, knock-in reporter) PMID:24194600
- Snrpe: (TS27, RT-PCR) PMID:16033648; (TS21, RT-PCR) PMID:16033648
- Kif1b: (TS28, knock-in reporter) PMID:24194600; (TS28, northern) PMID:10571041
- Tyms: (TS28, knock-in reporter) PMID:24194600
- Afg1l: (TS28, RT-PCR) PMID:12079282
- Maged2: (TS28, RT-PCR)
- Jrk: (TS28, RNA in situ) PMID:24952961; (TS19, RNA in situ) PMID:24952961
- Pik3c2a: (TS28, western) PMID:25779105
- Bltp2: (TS23, RNA in situ) PMID:21267068
- Phlda1: (TS28, northern) PMID:10594239
- Itgb8: (TS19, RNA in situ) PMID:24952961; (TS21, RNA in situ) PMID:12050137; 7 more
- Ythdc1: (TS26, RT-PCR) PMID:35874829
- Abr (active BCR-related gene): (TS23, RNA in situ) PMID:21267068
- Kdm8: (TS28, knock-in reporter) PMID:24194600
- Igfl3: (TS28, knock-in reporter) PMID:24194600
- Neu4: (TS28, RT-PCR) PMID:17883393; (TS28, RT-PCR) PMID:19506080; 3 more
- Pcdha4: (TS25, western) PMID:9655502; (TS27, RT-PCR) PMID:11401448; 11 more
- Il4: (TS25, RT-PCR) PMID:25263125
- Arhgap15: (TS27, western) PMID:27713499; (TS23, western) PMID:27713499
- Ei24: (TS28, northern) PMID:10965130; (TS28, RT-PCR)
- Tagln2: (TS19, RNA in situ) PMID:24952961; (TS26, RNA in situ) PMID:24952961; 4 more
- Tnmd: (TS24, RNA in situ) PMID:15582152; (TS25, RNA in situ) PMID:11357195; 2 more
- Gm16163: (TS28, RT-PCR) PMID:29716997
- Pptc7: (TS28, knock-in reporter) PMID:24194600; (TS26, western) PMID:40025034
- Vsx2: (TS26, RNA in situ) PMID:24952961; (TS19, RNA in situ) PMID:24952961; 4 more
- Pde4d: (TS23, RNA in situ) PMID:24220334; (TS20, RNA in situ) PMID:24220334; 1 more
- Gnb2: (TS27, RT-PCR) PMID:20186915
- Atp6v1g1: (TS28, immunohistochemistry) PMID:12133826; (TS28, northern) PMID:12527205; 2 more
- Prkar1b: (TS22, RNA in situ) PMID:2619996; (TS28, RT-PCR)
- Bcam: (TS28, northern) PMID:10630290
- AF357428 (snoRNA AF357428): (TS27, northern) PMID:19264764

Structure: brain
Identifier: EMAPA:16894
Parent terms: is a organ; part of central nervous system; part of head
Child terms with annotated genes: forebrain (9265); hindbrain (7018); midbrain (5710); brain venous system (4); brain meninges (305); brain ventricle (649); brain floor plate (10); brainstem (2765); brain ventricular layer (3784); brain marginal layer (11); brain mantle layer (42); choroid plexus (2708); brain subventricular zone (1341); midbrain-hindbrain junction (202); brain blood vessel (87); brain ependyma (126); brain gray matter (7433); brain vascular element (180); brain white matter (337); circumventricular organ (13); forebrain-midbrain boundary region (1002); brain roof plate (1935); brain ventricle and choroid plexus (2866); neuromere (282)
